IKBKG
Homo sapiens, Harmonizome dataset Hub Proteins Protein-Protein Interactions

inhibitor of kappa light polypeptide gene enhancer in B-cells, kinase gamma. This gene encodes the regulatory subunit of the inhibitor of kappaB kinase (IKK) complex, which activates NF-kappaB resulting in activation of genes involved in inflammation, immunity, cell survival, and other pathways. Mutations in this gene result in incontinentia pigmenti, hypohidrotic ectodermal dysplasia, and several other types of immunodeficiencies. Multiple transcript variants encoding different isoforms have been found for this gene. A pseudogene highly similar to this locus is located in an adjacent region of the X chromosome. [provided by RefSeq, Aug 2011] (NCBI Entrez Gene Database, 8517)

Link: http://www.ncbi.nlm.nih.gov/gene/8517
Set type: hub protein
Association: protein-hub protein associations from aggregated protein-protein interaction data
Measurement: association by data aggregation

Genes (325):
TSLP, FADD, TARBP2, EEF1A1, TEK, RPS6KB2, RNF4, JAK2, FLT4, RPS27, TNIP2, SRPK1, CAD, MCM7, LZIC, GRK4, CCAR1, IRS4, RBCK1, TUBA3D, MAP4K4, POLR2E, ARPP19, MLLT6, ATP5F1B,
PPP1CC, CUEDC1, CYLD, UBE2D3, TNFRSF1A, RPS20, TUBB, HNRNPU, ESYT1, TNFAIP3, ROS1, NECAB3, HSPA1A, RBM34, VARS1, ZBTB3, TANK, TTYH2, PA2G4, ZFAND5, BCL10, CAPZA1, RNF11, GSK3B, LPXN,
AKT2, ADAP2, AMMECR1L, RUSC1, TRAF3, PNMA8A, CNOT7, SYT1, MERTK, TEC, AKT3, UBC, ATG16L1, SET, CDC37, RPAP3, AKT1, MAP3K8, GOLGA3, CARD11, PPM1B, NFKBIE, YWHAZ, ACBD6, PIM2,
MUC1, USO1, PHF7, UBB, FLNA, SLC25A5, TUBB4A, PIDD1, RET, TRIM23, TCP11L1, POLR2D, RPS27A, IRS2, MAPK8, JAK3, TUBA3C, SGK1, ATM, APRT, BID, WDR5, LCK, LMCD1, USP18,
RPS5, PPP1CB, RPLP2, COPS3, SNW1, MAP3K2, RARS1, XPO7, RPL11, HSPA6, TUBA4B, EPHA4, TAB3, HSP90AA1, ZZZ3, IARS1, HPCAL1, HSPA1B, TFG, ID3, ACTG1, UTP20, RPLP0P6, SMC2, VAMP3,
ODAM, H1-0, FLT3, CARD10, CETN3, RPS3, GNGT1, VIM, SHTN1, ARL6IP4, F7, TNIP1, TBC1D7, SMC4, TRAF2, HSPA5, TRAF3IP2, CAMK2D, HSP90AA2P, ID1, TBK1, LIMA1, DDB1, MYH9, GADD45G,
MYH10, ATP5PO, NFKB1, MZT2A, MYO1D, IGHG1, TRIM29, RPS15A, AVPI1, MYL12A, BIRC2, DAP3, PDCL, TAF7, CALM1, SENP2, XPO5, FOS, POLR3A, CDK2, TRIM31, STK25, PRKDC, RPLP0, MALT1,
RPS16, HBZ, TNIP3, SEPTIN9, PCK1, TYRO3, SRC, TRAF6, CD40, AIP, ITK, NCOA3, TRIM28, TBCD, LARS1, TRPC4AP, DNAJA3, SQSTM1, USP7, CREBBP, SLC25A6, MAP3K14, RAB11B, NTMT1, RPN1,
DBN1, GYG2, MTOR, XPO1, C19orf12, ATR, MYL5, LGALS2, MCM10, WWP1, RNF7, TMA16, LRPPRC, COPA, TRIM41, NRBF2, MYO1C, RPS12, PSMD13, CASP8, TCP11, TUBG1, TCP10L, DAPK1, POLR2B,
RBM8A, LUC7L2, HSPA8, EEF1A2, HSPD1, PFDN5, GART, ARGLU1, PRKD3, SUPT5H, DNAJC8, FRMD8, JUN, TUBA1A, GTF2E1, SFXN1, RPL41, TCEANC, KIR3DX1, PRKCB, PSMA3, DYNC1H1, NFKBIA, SUMO1, ROR2,
CSE1L, TPT1, TXLNA, MYL6, IKBKG, RALBP1, TIMM50, RACK1, MAP3K3, TRADD, NAP1L5, MARS1, CARD8, EIF1AX, ALK, IRS1, MAP3K7, RPS27L, MED7, SCLT1, CPNE2, TLR4, GCN1, HSPA4, IKBKB,
MSH2, NRARP, IPO9, NHP2, BRME1, CLTC, CALB1, ECPAS, PARP1, FGR, CNTN2, KRT8, RIPK2, RPS14, HCLS1, IPO7, CHUK, CANX, HSPA1L, PLEKHJ1, NFKBIB, RIPK1, IDH3A, RPS3A, NOTCH1,
RPL23, NLRP2, ATRIP, PLK2, IKBKE, GADD45GIP1, PRKCQ, KIF5B, PLK1, FASN, IGHG3, IRF7, RNF31, HSPA9, LZTR1, DDX19B, RPS10, HSP90AB1, MAP3K1, IRAK1, EPPK1, CSNK1D, TUBA8, MYO6, NFKB2
